# pulmonary venoocclusive disease

Organism: Rattus norvegicus
Source: Alliance of Genome Resources disease annotations
Evidence codes: IDA direct assay; IEA electronic annotation; IEP expression pattern

A pulmonary hypertension that is characterized by pulmonary venous constriction or occlusion, resulting in pulmonary hypertension.

Associated genes (9):
- Aplnr (apelin receptor): implicated via orthology, IEA based on Aplnr (Mmu)
- Atf4 (activating transcription factor 4): marker, IEP PMID:32209028
- Ddit3 (DNA-damage inducible transcript 3): marker via orthology, IEA based on DDIT3 (Hsa) | marker, IEP PMID:32209028
- Eif2ak2 (eukaryotic translation initiation factor 2-alpha kinase 2): marker, IEP PMID:32209028
- Eif2ak3 (eukaryotic translation initiation factor 2 alpha kinase 3): marker, IEP PMID:32209028
- Eif2ak4 (eukaryotic translation initiation factor 2 alpha kinase 4): marker via orthology, IEA based on EIF2AK4 (Hsa) | marker, IEP PMID:32209028
- Erg (ETS transcription factor ERG): marker, IEP PMID:32209028 | marker via orthology, IEA based on ERG (Hsa)
- Hmox1 (heme oxygenase 1): marker, IEP PMID:32209028 | marker via orthology, IEA based on HMOX1 (Hsa)
- Kcnk3 (potassium two pore domain channel subfamily K member 3): implicated, IDA PMID:32209028

Further genes annotated to more specific terms (1):
Bmpr2

Identifier: DOID:5453
Synonyms: pulmonary veno-occlusive disease; pulmonary veno-occlusive diseases; pulmonary venoocclusive diseases; PVOD
Parent terms: is a pulmonary hypertension
Child terms with annotated genes: pulmonary venoocclusive disease 1 (1); pulmonary venoocclusive disease 2 (1)
